# regulation of neuromuscular junction development (GO:1904396)

Organism: Drosophila melanogaster
Source: FlyEnrichr library GO Biological Process GeneRIF Predicted zscore
Set type: genes predicted for the term from their co-expression with genes already linked to it

Genes (24):
S6kII, robo1, tara, unc-5, Nrx-IV, Eph, Hem, Src42A, sd, Sema2b, Exo84, exd, RabX4, aPKC, Mkk4, alpha-Cat, 14-3-3zeta, Cap-H2, TBPH, su(f), Zyx, Wnt5, emc, Psn
